# congenital leptin deficiency

Organism: Danio rerio
Source: Alliance of Genome Resources disease annotations
Evidence codes: IEA electronic annotation

A syndrome characterized by severe early-onset obesity, hyperphagia, hypogonadotropic hypogonadism, and neuroendocrine and metabolic dysfunction that has material basis in homozygous or compound heterozygous mutation in LEP on chromosome 7q32.1.

Associated genes (2):
- lepb (leptin b): implicated via orthology, IEA based on LEP (Hsa)
- lepa (leptin a): implicated via orthology, IEA based on LEP (Hsa)

Identifier: DOID:0111334
Synonyms: LEPD; leptin deficiency; leptin deficiency or dysfunction; leptin dysfunction; nonsyndromic morbid obesity 1; obesity due to congenital leptin deficiency
Parent terms: is a autosomal recessive disease; is a physical disorder; is a morbid obesity; is a syndrome; is a inherited metabolic disorder
